# IRF4 (interferon regulatory factor 4)

Organism: Homo sapiens
Source: RegNetwork

Targets (355):
A2ML1, ABCB4, ADAT3, ADTRP, AFTPH, AGR2, AGR3, ALDH3B2, ALDH6A1, ALOX15B, ALOX5AP, ALS2CL, AMZ1, ANKRD30BL, ANO1, ANXA3, APBB1IP, APLP2, APP, AQP3, ARHGAP27, ARHGAP32, ARL5B, ARPC1A, ASCL1,
ATAD2B, B3GNT5, BCAS1, BCAS4, BCL2A1, BCL6, BIRC2, C16orf54, C19orf33, C1orf116, CACNG4, CALCR, CALML3, CALML5, CAPG, CAPS, CASP14, CCDC102A, CCDC163, CCDC28B, CCL3, CCL4, CCNK, CCR7, CD19,
CD37, CD44, CD59, CD68, CD70, CD79A, CDKL1, CEACAM21, CEACAM5, CEACAM6, CEP15, CEP72, CFAP91, CHD6, CIITA, CLEC17A, CLN5, CLNK, CNFN, CORO1A, CPNE5, CRCT1, CRTAM, CRYBG1, CRYZL1,
CSF2, CTSV, CXCR1, CYB561, CYP1B1, DARS1, DDX60, DEGS2, DENND1C, DENND4A, DGLUCY, DLK2, DMKN, DMRT2, DSC1, DSC2, DSG1, DSG3, DUOX1, DUOXA1, EBI3, EHF, EIF4A2, EPS15L1, ERCC1,
ESR1, ETFB, EVL, FAHD2B, FANCA, FBXO17, FCER2, FERMT1, FGD2, FKBP4, FLG, FMN1, FRMD6, FUT3, FUT8, FXYD3, GATA3, GCLC, GFI1, GJB3, GJB4, GJB5, GNA15, GPR132, GPR15LG,
GPR18, GPR183, GPR55, GPR65, GPR87, GPR88, GRHL3, GSC, GSDMA, GSDME, HCAR2, HCST, HERC1, HERC6, HMSD, HOXC5, HOXC6, HSDL2, HSH2D, HVCN1, ICAM3, ICOS, IFI27, IFIT1, IGFL1,
IGFL3, IKZF3, IL12RB1, IL16, IL1R2, IL20RB, IL21R, IL23R, IL4I1, ILF3, INPP4B, IQCE, IRAG2, IRF2, IRF3, ITGAL, ITGAX, ITGB4, ITGB7, IVL, JUP, KIAA0930, KLC3, KLK8, KRT1,
KRT13, KRT14, KRT15, KRT16, KRT17, KRT18, KRT19, KRT222, KRT31, KRT4, KRT5, KRT6A, KRT6C, KRT75, KRTDAP, KSR1, LAD1, LAMA3, LAMC2, LAT, LCP1, LGALS7, LGALS7B, LIMK2, LINC01588,
LITAF, LSR, LTA, LTB4R2, LY86, LYPD3, LYPD5, MACC1, MAD1L1, MAP3K5, MAPK1, MDM2, MGAT5, MIDEAS, MLPH, MMACHC, MMP10, MS4A1, MYD88, MYH14, MYL2, MYO1B, MZT2B, NAPSA, NAPSB,
NCF2, NCF4, NCOA3, NECTIN4, NET1, NFATC2, NIBAN3, NKG7, NOS1AP, NPNT, NUCLEOLIN, OFD1, OPTN, OXR1, P2RY10, P2RY11, P2RY2, P2RY8, PALLD, PERP, PGCKA1, PGK1, PKP1, PLCG2, PLEK,
POU2F2, PPM1D, PRDM1, PRNP, PROM2, PRPF19, PRR15L, PSMB8, PSTPIP1, PTHLH, PTPRC, PTPRE, PYGL, RAB38, RAPGEFL1, RASAL3, RBM25, RCL1, RECQL5, RFTN1, RHCG, RHOH, RNASE7, ROCK1P1, RTEL1,
RUBCNL, RUNX3, S1PR1, SBSN, SCAMP4, SCEL, SCIMP, SDR42E1, SELPLG, SEMA3E, SERINC2, SERPINB10, SERPINB13, SERPINB2, SERPINB3, SERPINB5, SERPINB7, SERPINE2, SLC13A3, SLC16A14, SLC2A5, SLC35D4, SLC7A8, SMAGP, SMARCE1,
SNORD12, SNORD12B, SNORD12C, SORL1, SP140, SPI1, SPIB, SPN, SRCAP, ST14, ST3GAL1, ST6GALNAC2, STARD13, STAT6, STX17, SUB1, SULT2B1, SYTL2, TBC1D4, TFPI2, TGM1, THBS1, THSD4, TLR1, TLR10,
TLR7, TMEM119, TMEM150C, TMEM79, TNFRSF17, TNFRSF6B, TNFSF13B, TNS4, TP53AIP1, TRAF2, TRAF3, TRAPPC2L, TRIM37, TRIM69, TSPAN14, TSPOAP1, TTLL4, TUBG2, UBAC2-AS1, UBC, VPS72, VTRNA1-1, WDR54, WWOX, XG,
YAP1, ZC3H7A, ZCCHC7, ZFAS1, ZNF365
